GO term: protein domain specific binding
Species: Danio rerio
Database: Gene Ontology annotations
Description: Binding to a specific domain of a protein.
Identifier: GO:0019904
Synonyms: protein domain-specific binding
Parent terms: is a protein binding
Child terms with annotated genes: SH3 domain binding (3); PDZ domain binding (3); LIM domain binding (2); Pyrin domain binding (2); CARD domain binding (1); death domain binding (2); POU domain binding (3); TIR domain binding (1)
Aspect: molecular function
Evidence codes: IEA electronic annotation

Genes annotated directly: enables, IEA (9):
abl1, arfip1, arfip2a, arfip2b, cdc5l, dlc, enah, foxa2, ical1

Further genes annotated to more specific terms (16):
caspa, cradd, dld, evlb, kidins220b, ldb1a, ldb2a, myd88, nfkbiz, nod1, pou2af2a, pou2af3, pycard, sh3bp5a, sh3bp5lb, si:dkey-29h14.10
